Gene list: MP_LUNG_CYST
Species: Mus musculus
Database: MSigDB 2026.2.Mm, Mammalian Phenotype Ontology
Description: presence of one or more abnormal membranous or fluid-filled sacs in the lung
Exact source: MP:0004880

Members (6):
- Bmp5 (bone morphogenetic protein 5)
- Clec7a (C-type lectin domain family 7, member a)
- Ift27 (intraflagellar transport 27)
- Odad2 (outer dynein arm docking complex subunit 2)
- Spp1 (secreted phosphoprotein 1)
- Tulp4 (TUB like protein 4)
